TG(22:0/20:4(8Z,11Z,14Z,17Z)/20:3(5Z,8Z,11Z))
Homo sapiens, Harmonizome dataset HMDB Metabolites of Enzymes

Link: http://www.hmdb.ca/metabolites/HMDB46888
Set type: metabolite
Association: protein-metabolite associations by manual literature curation
Measurement: association by literature curation

Genes (34):
- APOA1 (apolipoprotein A1)
- APOA4 (apolipoprotein A4)
- APOA5 (apolipoprotein A5)
- APOB (apolipoprotein B)
- APOC3 (apolipoprotein C3)
- APOE (apolipoprotein E)
- CD36 (CD36 molecule (CD36 blood group))
- CEL (carboxyl ester lipase)
- CES1 (carboxylesterase 1)
- CETP (cholesteryl ester transfer protein)
- CPT1A (carnitine palmitoyltransferase 1A)
- CPT1B (carnitine palmitoyltransferase 1B)
- CPT2 (carnitine palmitoyltransferase 2)
- DGAT1 (diacylglycerol O-acyltransferase 1)
- DGAT2 (diacylglycerol O-acyltransferase 2)
- LIPA (lipase A, lysosomal acid type)
- LIPC (lipase C, hepatic type)
- LIPE (lipase E, hormone sensitive type)
- LIPF (lipase F, gastric type)
- LIPG (lipase G, endothelial type)
- LPL (lipoprotein lipase)
- MGLL (monoglyceride lipase)
- MOGAT1 (monoacylglycerol O-acyltransferase 1)
- MOGAT2 (monoacylglycerol O-acyltransferase 2)
- MOGAT3 (monoacylglycerol O-acyltransferase 3)
- MTTP (microsomal triglyceride transfer protein)
- P4HB (prolyl 4-hydroxylase subunit beta)
- PLB1 (phospholipase B1)
- PNLIP (pancreatic lipase)
- PNLIPRP1 (pancreatic lipase related protein 1)
- PNLIPRP2 (pancreatic lipase related protein 2 (gene/pseudogene))
- PNPLA3 (patatin like domain 3, 1-acylglycerol-3-phosphate O-acyltransferase)
- PNPLA4 (patatin like domain 4, phospholipase and triacylglycerol lipase)
- SLC27A1 (solute carrier family 27 member 1)
